# Enterovirus B111 VP4

Organism: Homo sapiens
Source: Enrichr library Virus-Host PPI P-HIPSTer 2020
Set type: human proteins that interact, or are predicted to interact, with a virus or viral protein
Resource: http://phipster.org/

Genes (15):
ATM, B2M, CUL3, EP300, GRB2, NMT1, PFAS, SQSTM1, SRC, STAT1, STAT3, SUMO1, UBC, UBD, VCAM1
